Organism: Homo sapiens
Source: ChEA3 tissue library, innate immunity
Content: genes co-expressed with the factor in samples of this tissue

Co-expressed genes (300):
LRRC37A15P, KRT8P46, MEP1B, RAET1K, RP11-571F15.2, NRBF2P5, TAS2R64P, AC007790.4, ZBTB21, RP11-618P13.1, AC006042.8, CLRN1, XAGE5, TOPORS, AC018463.4, AC092835.2, CRIPTOP6, SACK1D, AC005077.8, YY1P1, ASB2, NDUFA3P2, SNRPCP19, GS1-259H13.7, APOOP5,
RP11-777B9.4, TRBJ1-1, NUTF2P5, SEPTIN14P19, OFD1P5Y, TRBJ1-3, TRAV34, RP11-856M7.8, RP11-63N3.2, GPR149, PRAMEF20, SLC25A39P2, GOLGA2P6, TRAJ39, NPM1P19, AC079305.5, CTD-2561J22.1, TRAV26-2, C16orf78, TRAT1, TRAJ37, WDR82P1, RPL26P35, CRTAM, RP11-1G11.2,
RP11-417N10.5, RP11-305B6.1, EPHA6, RPSAP10, HERC2P7, FAM86KP, VCAM1, RAET1G, AC092798.2, EBLN2, LRBA, DRC7, SEPTIN14P8, ATP5F1CP1, RP11-69H7.2, TRBJ1-4, NR2E3, ZBED2, TRBJ1-2, PDXDC2P, RP3-467N11.2, AC024937.6, MED12L, RP11-545M17.3, GRHL3,
GAPDHP24, TIGIT, MAP2K4P1, RP11-252P18.1, ANO3, POLR3A, SEC24B, BPIFB9P, MTOR, PRSS16, BICDL1, GPR19, FDPSP3, BX255923.2, TRBV7-3, GABRR3, RP5-1021I20.4, MED23, RC3H1, AQR, CTD-2218G20.1, MED13, FHIP2A, TRAV21, AC017083.2,
TRGJ1, TRGJ2, SOX15, FOXP3, CYP2F1, GNL3L, PRKCQ, RP11-1079J22.1, AKAP13, TRGV10, SLC7A5P1, ERCC6L2, PAG1, LONP2, OFD1P17, NIPBL, TAS2R43, RHOQP1, RPL7AP34, RFESD, KCNT1, ULK4, NUCLEOLINP1, TNFRSF9, RP4-778K6.1,
ZNF655, VCPIP1, ZNF461, C20orf204, RPS26P8, RP4-742C19.12, ATP8A2P3, RP11-723O4.3, AC093838.4, PRORP, ALOX12P2, POU5F1P4, DESI2, SMG1P3, RP11-322D14.1, RP11-49K24.5, PSMC1P11, BDP1, FMR1NB, RP11-646D13.1, RP11-562A8.1, AC006946.12, HNRNPKP3, CEP76, RP11-361M10.3,
RP11-430H12.2, RP11-777F6.3, TTC5, KRT8P3, AC008746.5, CHRNG, RP11-263C24.3, ASXL1, DLG1, TRAJ31, ITGA4, RP11-106D4.3, TRBJ1-6, AAGAB, ZDHHC20P4, RP11-792A8.3, AC008694.2, ZNF29P, DUX4L16, RP11-526K21.2, POM121L6P, RNF138P1, HLA-Z, CYMP, RP5-892G5.2,
OR52M1, NDUFA5P3, AC016694.2, OR2X1P, AC010086.1, HOXA4, SLC25A15P3, OR1S1, OR5D14, OR4K17, MTCO2P3, ZNF705B, EVX1, RP11-70K10.2, CTD-2195M18.2, HMGN2P30, RPS27P22, CTD-3233P19.7, CLK3P2, RP11-760D2.12, AC009945.4, DMBT1, NACAP7, POM121L14P, C6orf58,
RP11-775L16.1, AC141272.1, TRAV18, GTF2IP6, IGHV3-11, KRTAP5-4, CIAPIN1P, HPR, NDUFB4P8, EEF1A1P26, HMGB1P45, RPL31P52, SMG1, APOBEC3G, TMEM256P2, CIMIP2C, RP11-403I13.10, BIRC6, AC019181.3, RP11-493L12.6, AHI1, RP11-883G10.1, CAPN13, AC007000.10, ANKRD44,
GTF2IP2, ZFP3, PRDM9, RP11-280O24.3, AFTPH, RP1-168P16.3, CYP2F2P, DCAF1, ITGAL, RP11-532F6.2, RP11-157F20.1, IGLV1-47, PLSCR2, PKHD1, TTF2, SMG1P1, FDPSP6, RP11-173E2.1, TAS1R3, MST1L, ATR, APOH, DQX1, AC013264.1, EXOSC10,
FRMD8P1, RPL4P1, OCLM, SENP1, USP16, TAF2, USPL1, SETX, MON2, RP11-344P13.3, LRRC14B, CTD-2349B8.1, SERPINA2, RPSAP43, WDR89, TMEM14EP, AC068134.10, CEP350, RPL23AP24, SMARCAD1, RP11-225N10.3, ZIK1, KRT72, INO80D, CTD-2501B8.5,
CXCR3, ZNF304, DIDO1, THUMPD1, SUMO4, RP11-364L4.1, CNST, AC002543.2, MPZL3, SPDYE4, RPS7P11, TRAPPC8, CTA-351J1.1, CC2D2B, NEB, CCDC18, SMG8, FAM177B, NEK7, COG3, URGCP-MRPS24, RGPD8, NUFIP1, RP11-99A14.1, RP11-23J18.1

Transcription factor: ZNF407 (zinc finger protein 407)
